Organism: Danio rerio
Source: FishEnrichr library GO Biological Process GeneRIF Predicted zscore
Set type: genes predicted for the term from their co-expression with genes already linked to it

Genes (122):
akap12b, apela, asb11, aspm, aurka, avd, axin1, brd2a, cad, carm1, ccnd1, ccne1, cdc25b, cdk9, cdt1, cenpw, chd7, cnot8, ctcf, ctnna1, cxcr4a, cyp26a1, ddx39ab, ddx46, dhx16,
dkc1, dtl, dvl2, eif4ebp3l, elavl1a, esco2, etv4, ezh2, fbl, fgfr1a, foxd3, foxh1, foxi1, gdf3, gle1, gpc4, gspt1l, hcfc1a, hdac1, heatr1, her5, her7, id1, igf2bp1, kri1,
lama1, lbr, med24, metap2b, mthfd1b, mych, ncapd2, ncaph, nipblb, nolc1, nop10, nucleolin, nusap1, ofd1, opn5, otpa, paics, panx1a, pcna, pes1, pip5k1aa, plin6, plrg1, pou5f3, prim1,
prmt6, prpf8, prps1a, rac1a, rarab, ror2, ruvbl1, ruvbl2, ryk, sae1, sall4, sfrp1a, slc16a1b, slc43a1a, smad5, smarca4a, smarcc1a, smo, smyd5, snai1a, snu13b, snw1, sox11b, sox19a, sox3,
sp5l, ssrp1a, stm, tbp, tbx16, tcf3a, tdgf1, tor1, tp53, ttk, uhrf1, utp25, vangl2, vgll4l, vox, vrtn, wdr18, wdr36, wee1, wnt8a, ybx1, znf574

Set: skeletal muscle tissue regeneration (GO:0043403)
